# embryonic body morphogenesis

Organism: Sus scrofa
Source: Gene Ontology annotations
Aspect: biological process
Evidence codes: IEA electronic annotation

The process in which the anatomical structures of the embryonic soma are generated and organized.

Genes annotated directly (1):
- ZNF281 (zinc finger protein 281): involved in, IEA

Identifier: GO:0010172
Parent terms: is a body morphogenesis; is a embryonic morphogenesis
